Gene set: peptide-N4-(N-acetyl-beta-glucosaminyl)asparagine amidase activity
Species: Homo sapiens
Database: Harmonizome dataset GO Molecular Function Annotations 2023
Description: Catalysis of the reaction: 4-N-(N-acetyl-D-glucosaminyl)-protein + H2O = N-acetyl-beta-D-glucosaminylamine + peptide L-aspartate. This reaction is the hydrolysis of an N4-(acetyl-beta-D-glucosaminyl)asparagine residue in which the N-acetyl-D-glucosamine residue may be further glycosylated, to yield a (substituted) N-acetyl-beta-D-glucosaminylamine and the peptide containing an aspartic residue. (Gene Ontology, GO_0000224)
Link: http://amigo.geneontology.org/amigo/term/GO:0000224
Set type: molecular function
Association: gene-molecular function associations from curated gene annotations
Measurement: association by literature curation

Genes (1):
NGLY1
